Organism: Homo sapiens
Source: Enrichr library Cancer Cell Line Encyclopedia
Set type: genes highly expressed in a cancer cell line relative to other lines
Resource: https://portals.broadinstitute.org/ccle/home

Genes (346):
RARA ZNF230 SIRPB1 LOC157627 CHI3L1 LYST STAR PLCB2 CD14 ITGAL GPR68 PCDH20 CACNA2D4 CTSG COLQ ARHGAP9 KCNAB2 NT5M CTDNEP1 RAB37 CDHR1 TBC1D10B PFKFB4 ACP3 TNFRSF1B
RNASE1 SNAI3 MYO1G CD300C RET LPAR4 VSIR APBA2 DHRS9 SYT2 TGFBR1 MYLIP CD1D LOC100505746 COL8A2 SIGLEC7 TNFSF14 MS4A3 LOC100131096 MOB3A NXF3 IL3RA PPP1R27 FCER1G ALDOA
GPBAR1 MMP9 ATP8B3 RXRA LOC100506882 LOC100506585 FRAT2 CLEC10A FLRT1 LRG1 ANKRD13D EXOC3 TERT WBP1L MLST8 MEF2D NDST2 CCR2 TMEM121B BEND5 PILRA RNASE6 LAMP5 IL10RB NLRP1
BCKDHA TREM1 PTPN6 MNMIP1 LAT2 ARHGAP4 MS4A14 ZNF384 ELANE ZFP36L2 FAM53C CD101 PIWIL4 PIK3R5 ST3GAL3 TRPM2 MAST3 AZU1 RNASE3 HAL ASGR2 ROPN1L ANKRD35 PRTN3 LCP2
CD163 SLC37A2 ZNF395 TBC1D5 GPSM3 HIP1 TIFAB GPR65 SRGAP2 GPR35 BTBD2 LST1 PTK2B FUT7 MCEMP1 HSPA6 CST7 BIN2 TYROBP CD37 GRK2 MYCBPAP AK2 RASGRP2 PRL
SERPINI2 SPI1 NRG4 PTPRN2 NATD1 MYBPH CD300A PGPEP1 HOXA13 DUSP7 ADGRE2 RPS6KA1 HILPDA DENND1A SLC12A3 PLEK TNF LOC283143 SOBP MKX CD300LF TRAF3IP3 ZDHHC3 RAB24 IRF5
LILRA2 PECAM1 CR1 SPATA6 KDM3A LOC653739 LOC100288432 CD86 ITGB2 IRF8 CD1C CARD9 HOTTIP LDHC LILRA1 MS4A7 NFATC1 KIR2DL4 TMC8 WDR49 SH3BP2 ELL LSP1 GBGT1 LTC4S
CX3CR1 NLRP12 MS4A6A ZNF282 CSF3R ZNF438 COL15A1 ZBTB7B GPR146 FAM43A CD1E B3GNT8 PTPN7 LOC283663 SEC23B PPFIA4 HOXA11-AS PRKCB RNF166 DZANK1 PLPPR3 XK LMO2 SLC2A5 NLRP3
CCDC169 PDYN MYO1F LPO KCND2 GPR132 CD1A DENND6B RRN3P2 ABCB4 FAM78A SMYD3 IRF2BP2 DOK2 RXFP1 STK11 SFMBT2 CYBB PLPP7 FAM135B POTEKP PHACTR3 LOC404266 SERPINB10 CXCR2
ART3 HIC1 THAP1 APOBR HCK NFKBIL1 CD4 C1orf162 CATSPER1 GPR84 LGALS12 LOC100271722 IL1RN ADSS1 OSCAR FLT3 CYSLTR1 ARNT AIF1 ODAD3 CLTCL1 SIGLEC17P AKAP8 CD93 INPP5D
ZBTB3 TIPE2 TASL MNDA CCR1 CD36 HSD11B1 IL17RA RGS18 DKK2 ADA2 KIAA0930 FRAT1 ACRBP RNASE2 PCBP1 ATP10A CD244 P2RX7 DCHS1 ISL2 ARHGAP30 PSTPIP1 CAMTA2 OSBPL5
IRAK3 BEGAIN ATP8B4 LOC729296 NAV3 ERMAP SLC66A1 LY86 LILRB4 MEPCE LILRB2 TMEM105 BAHCC1 CEBPA CHST13 PPFIA2 MLXIPL CALCOCO2 ARAP1 TNNI2 MAP1LC3A SLC2A9 LOC100287558 ICOSLG PHF21A
LAIR1 GRB2 COL23A1 VIT RASSF4 TLR2 PARVG CCL5 HS3ST4 MT1G NCF4 LRCH4 NMUR1 SIGLEC9 LRRC25 PDE4A SLA CFD EXOSC7 DCANP1 LRRC52 FCGR2B LAT CD33 PLD6
RNASE2CP LTB4R CFP GPR34 CD180 IL31RA HOXA11 LOC100506414 SDK1 NUP214 FES C3orf80 DNAJC5B PPP1R10 ADGRA2 MEFV SIRPB2 RNH1 GAS7 PREX1 TLR8

Gene list: OCIAML3 HAEMATOPOIETIC AND LYMPHOID TISSUE
